Organism: Homo sapiens
Source: Harmonizome dataset InterPro Predicted Protein Domain Annotations
Set type: protein domain
Association: protein-protein domain associations by sequence similarity to domain signatures
Measurement: association by computational motif search

Genes (11):
MARCHF8 MARCHF1 MARCHF7 MARCHF2 MARCHF6 MARCHF5 MARCHF9 MARCHF10 MARCHF4 MARCHF3 MARCHF11

Gene set: Zinc finger, RING-CH-type
Link: https://www.ebi.ac.uk/interpro/entry/IPR011016
